Organism: Mus musculus
Source: Alliance of Genome Resources curated wild-type expression
Aspect: anatomical structure

Genes expressed here (3):
- Madcam1 (mucosal vascular addressin cell adhesion molecule 1): (TS28, immunohistochemistry) PMID:32553167
- Tnc (tenascin C): (TS28, immunohistochemistry) PMID:7687262
- Vcam1 (vascular cell adhesion molecule 1): (TS27, immunohistochemistry) PMID:16836587

Structure: spleen marginal sinus
Identifier: EMAPA:36997
Parent terms: part of spleen
